Organism: Homo sapiens
Source: Enrichr library PhenGenI Association 2021
Set type: genes mapped to variants associated with a trait
Resource: https://www.ncbi.nlm.nih.gov/gap/phegeni

Genes (15):
ADGRL3 ANKS1B ATP5F1CP1 CDKN3 CHST8 CKAP2L CLDN1 DRD2 GPR137B IL1A ITSN2 LOC101928354 NDE1P1 NMNAT1P3 PRMT6

Gene set: Memory, Short-Term
